Organism: Aspergillus nidulans FGSC A4
Source: Gene Ontology annotations
Aspect: biological process
Evidence codes: IBA biological aspect of ancestor

Genes annotated directly (1):
- ANIA_05403 (uncharacterized protein): involved in, IBA

Further genes annotated to more specific terms (29):
- alpA (protein alpA)
- ANIA_00143 (DASH complex subunit DAD3 family protein)
- ANIA_00696 (coiled-coil domain-containing protein MAD1)
- ANIA_01026 (uncharacterized protein)
- ANIA_01398 (DASH complex subunit DAD2)
- ANIA_02686 (DASH complex subunit DAD1)
- ANIA_02768 (uncharacterized protein)
- ANIA_03450 (serine/threonine protein kinase CDC7)
- ANIA_03710 (DASH complex subunit DAM1)
- ANIA_04265 (condensin subunit BRN1)
- ANIA_04612 (DASH complex subunit SPC19)
- ANIA_04804 (uncharacterized protein)
- ANIA_04961 (DASH complex subunit DUO1)
- ANIA_05115 (Cupin domain protein)
- ANIA_05221 (kinetochore-microtubule binding complex subunit SPC105)
- ANIA_05815 (aurora family serine/threonine-protein kinase)
- ANIA_06554 (histone H3 family protein)
- ANIA_07048 (putative chromosome segregation protein (Pcs1))
- ANIA_07578 (uncharacterized protein)
- ANIA_08719 (DASH complex subunit HSK3 family protein)
- ANIA_09467 (protein phosphatase 2A regulatory subunit RTS1)
- ANIA_10225 (uncharacterized protein)
- ANIA_11344 (DASH complex subunit DAD4)
- cdcA (phosphoprotein phosphatase CDC14)
- hhtA (histone H3)
- klpA
- ndc80
- nuf2 (kinetochore-associated Ndc80 complex subunit NUF2)
- spc24

GO term: metaphase chromosome alignment
A chromosome localization process whereby chromosomes are positioned in a specific order and orientation at the metaphase plate (spindle equator), during chromosome segregation. This alignment ensures that each daughter cell will receive the correct number of chromosomes during cell division.
Identifier: GO:0051310
Parent terms: is a chromosome localization; part of nuclear chromosome segregation
Child terms with annotated genes: mitotic metaphase chromosome alignment (21); attachment of spindle microtubules to kinetochore (23); meiotic metaphase chromosome alignment (2)
